# HP_PERIORAL_ERYTHEMA

Organism: Homo sapiens
Source: MSigDB 2026.2.Hs, Human Phenotype Ontology

Perioral erythema. Erythema (Redness of the skin caused by hyperemia of the capillaries in the lower layers of the skin) localized to the region surrounding the mouth. []

Members (5):
- ADAM17 (ADAM metallopeptidase domain 17)
- SLC39A4 (solute carrier family 39 member 4)
- SLURP1 (secreted LY6/PLAUR domain containing 1)
- SPINK5 (serine peptidase inhibitor Kazal type 5)
- SREBF1 (sterol regulatory element binding transcription factor 1)

Exact source: HP:0033194
